absent segment of anterior cerebral artery
Mus musculus, Mouse Genome Informatics, Mammalian Phenotype annotations of single-gene genotypes

absence of a portion of a pair of arteries on the brain that supply oxygen to most medial portions of frontal lobes and superior medial parietal lobes

Identifier: MP:0013823
Parent terms: is a abnormal anterior cerebral artery morphology

Genes whose perturbation gives this phenotype (4):
- Gas2l2 (growth arrest-specific 2 like 2): Gas2l2<tm1a(KOMP)Wtsi>/Gas2l2<tm1a(KOMP)Wtsi>
- B9d2 (B9 protein domain 2): B9d2<tm1a(EUCOMM)Wtsi>/B9d2<tm1a(EUCOMM)Wtsi>
- Adamts3 (ADAM metallopeptidase with thrombospondin type 1 motif 3): Adamts3<tm1b(KOMP)Wtsi>/Adamts3<tm1b(KOMP)Wtsi>
- Morc2a (microrchidia 2A): Morc2a<em1(IMPC)Wtsi>/Morc2a<em1(IMPC)Wtsi>
